PPP2R2C
Homo sapiens, miEAA, NPInter mature

microRNAs (7):
hsa-miR-206, hsa-miR-542-3p, hsa-miR-1181, hsa-miR-572, hsa-miR-517-5p, hsa-miR-517c-3p, hsa-miR-3193
